CDCA2 (Homo sapiens): relations recorded in curated interaction databases

CDCA2 interacts with APEX1 (BioGRID) [PMID 34079125]; AR (IntAct/BioGRID) [PMID 33640491]; ARL16 (BioGRID) [PMID 35844135]; ASF1A (BioGRID) [PMID 34079125]; B2M (IntAct/BioGRID) [PMID 28514442, 33961781]; BIRC3 (BioGRID) [PMID 30948266]; BRCA1 (BioGRID) [PMID 25184681, 34103686]; CBX3 (BioGRID) [PMID 34079125]; CDC14B (IntAct/BioGRID) [PMID 27880917]; CDK1 (BioGRID) [PMID 16998479]; CENPA (BioGRID) [PMID 34079125]; CUL3 (BioGRID) [PMID 35563538]; DYNLT1 (BioGRID) [PMID 26638075]; EWSR1 (BioGRID) [PMID 24999758]; GAPDH (IntAct/BioGRID) [PMID 30021884]; H2BC10 (IntAct/BioGRID) [PMID 25281560, 34079125]; H2BC12L (IntAct/BioGRID) [PMID 30021884]; H2BC4 (IntAct/BioGRID) [PMID 25281560, 34079125]; H2BC6 (IntAct/BioGRID) [PMID 25281560, 34079125]; H2BC7 (IntAct/BioGRID) [PMID 25281560, 34079125]; H2BC8 (IntAct/BioGRID) [PMID 25281560, 34079125]; H2BC9 (IntAct/BioGRID) [PMID 30021884]; H3-3A (BioGRID) [PMID 36089195]; H3-3B (BioGRID) [PMID 36089195]; H3C1 (IntAct/BioGRID) [PMID 25281560, 34079125, 36089195].
CDCA2 interacts with H3C10 (IntAct/BioGRID) [PMID 25281560, 34079125, 36089195]; H3C11 (IntAct/BioGRID) [PMID 25281560, 34079125, 36089195]; H3C12 (IntAct/BioGRID) [PMID 25281560, 34079125, 36089195]; H3C2 (IntAct/BioGRID) [PMID 25281560, 34079125, 36089195]; H3C3 (IntAct/BioGRID) [PMID 25281560, 34079125, 36089195]; H3C4 (IntAct/BioGRID) [PMID 25281560, 34079125, 36089195]; H3C6 (IntAct/BioGRID) [PMID 25281560, 34079125, 36089195]; H3C7 (IntAct/BioGRID) [PMID 25281560, 34079125, 36089195]; H3C8 (IntAct/BioGRID) [PMID 25281560, 34079125, 36089195]; H4C1 (BioGRID) [PMID 30804502]; H4C11 (BioGRID) [PMID 30804502]; H4C12 (BioGRID) [PMID 30804502]; H4C13 (BioGRID) [PMID 30804502]; H4C14 (BioGRID) [PMID 30804502]; H4C15 (BioGRID) [PMID 30804502]; H4C16 (BioGRID) [PMID 30804502]; H4C2 (BioGRID) [PMID 30804502]; H4C3 (BioGRID) [PMID 30804502]; H4C4 (BioGRID) [PMID 30804502]; H4C5 (BioGRID) [PMID 30804502]; H4C6 (BioGRID) [PMID 30804502]; H4C8 (BioGRID) [PMID 30804502]; H4C9 (BioGRID) [PMID 30804502]; HMGA2 (BioGRID) [PMID 36835656]; IER2 (IntAct/BioGRID) [PMID 26186194, 28514442, 33961781].
CDCA2 interacts with JMJD6 (IntAct/BioGRID) [PMID 21555454, 28514442, 33961781]; KLF16 (IntAct/BioGRID) [PMID 35140242]; KLF8 (IntAct/BioGRID) [PMID 35140242]; KLF9 (IntAct/BioGRID) [PMID 35140242]; KPNA1 (BioGRID) [PMID 33961781]; KPNA2 (IntAct/BioGRID) [PMID 28514442, 33961781]; KPNB1 (IntAct/BioGRID) [PMID 26496610, 35271311]; LMNA (BioGRID) [PMID 34079125]; LMNB1 (BioGRID) [PMID 34079125]; MBD4 (IntAct/BioGRID) [PMID 21900206]; MYC (BioGRID) [PMID 29467282, 30415952, 36424410]; NHLH1 (IntAct/BioGRID) [PMID 35140242]; NPIPB6 (BioGRID) [PMID 33961781]; NUP153 (IntAct/BioGRID) [PMID 26496610]; NUP43 (BioGRID) [PMID 37689310]; NUP50 (IntAct/BioGRID) [PMID 26186194, 28514442, 33961781]; PARP1 (BioGRID) [PMID 34079125]; PHLPP1 (BioGRID) [PMID 33397691]; POLR1G (BioGRID) [PMID 34079125]; PPP1CA (IntAct/BioGRID) [PMID 26186194, 28514442, 29764992, 33961781]; PPP1CB (IntAct/BioGRID) [PMID 26496610]; PPP1CC (IntAct/BioGRID) [PMID 24366813, 26186194, 27880917, 28330616, 28514442, 30344098 and 1 more]; PPP1R3A (BioGRID) [PMID 24366813]; PPP2R1A (BioGRID) [PMID 33961781]; PPP2R5A (IntAct) [PMID 37219487].
CDCA2 interacts with PPP2R5B (BioGRID) [PMID 33961781]; RAN (IntAct/BioGRID) [PMID 28514442, 33961781]; RGPD1 (BioGRID) [PMID 33961781]; RGPD2 (BioGRID) [PMID 33961781]; S100A2 (BioGRID) [PMID 33961781]; SIRT6 (BioGRID) [PMID 34244565]; SNRNP40 (BioGRID) [PMID 37689310]; SPDYE4 (IntAct) [PMID 35016035]; TCEAL1 (IntAct/BioGRID) [PMID 26186194, 28514442, 33961781]; TCTE1 (IntAct) [PMID 26638075]; TERF2IP (BioGRID) [PMID 34079125]; TIPARP (BioGRID) [PMID 35439318]; VIRMA (BioGRID) [PMID 29507755]; YWHAG (IntAct/BioGRID) [PMID 36931259]; YWHAH (IntAct/BioGRID) [PMID 36931259]; YY1 (IntAct/BioGRID) [PMID 35140242]; ZNF330 (BioGRID) [PMID 34079125]; ZRANB1 (BioGRID) [PMID 35944360].